Triptolide
Homo sapiens, Enrichr library PhenGenI Association 2021

Set type: genes mapped to variants associated with a trait
Resource: https://www.ncbi.nlm.nih.gov/gap/phegeni

Genes (17):
- ADGRA2 (adhesion G protein-coupled receptor A2)
- CFLAR (CASP8 and FADD like apoptosis regulator)
- CFLAR-AS1 (CFLAR antisense RNA 1)
- CSMD1 (CUB and Sushi multiple domains 1)
- LARP1BP1 (LARP1B pseudogene 1)
- LINC00673 (long independently transcribed non-coding RNA 673)
- LOC101929580
- LRRC3B (leucine rich repeat containing 3B)
- MTUS2 (microtubule associated scaffold protein 2)
- NEK10 (NIMA related kinase 10)
- PPIL3 (peptidylprolyl isomerase like 3)
- RNF32-DT (RNF32 divergent transcript)
- SHH (sonic hedgehog signaling molecule)
- SOX9 (SRY-box transcription factor 9)
- TECRL (trans-2,3-enoyl-CoA reductase like)
- TP53BP2 (tumor protein p53 binding protein 2)
- ZNF532 (zinc finger protein 532)
